FAM110B (Homo sapiens): relations recorded in curated interaction databases

FAM110B interacts with AFDN (IntAct/BioGRID) [PMID 27173435]; AGAP1 (IntAct/BioGRID) [PMID 27173435]; ANKRD34A (IntAct/BioGRID) [PMID 27173435]; CBY1 (IntAct/BioGRID) [PMID 27173435]; CDC25B (IntAct/BioGRID) [PMID 27173435]; CDK16 (IntAct/BioGRID) [PMID 27173435]; CRK (IntAct/BioGRID) [PMID 35044719]; CSNK1D (IntAct/BioGRID) [PMID 28514442, 32707033, 33961781]; CSNK1E (IntAct/BioGRID) [PMID 23455922, 28514442, 32707033, 33961781]; CTNNA1 (BioGRID) [PMID 34079125]; DCLK1 (IntAct/BioGRID) [PMID 27173435]; DENND1A (IntAct/BioGRID) [PMID 27173435]; DENND4C (IntAct/BioGRID) [PMID 27173435]; DEPDC1B (IntAct/BioGRID) [PMID 27173435]; DYNC1I2 (BioGRID) [PMID 28718761]; EIF4E2 (IntAct/BioGRID) [PMID 27173435]; ELAVL1 (BioGRID) [PMID 19322201]; FAM110A (IntAct/BioGRID) [PMID 27173435]; FAM53C (IntAct/BioGRID) [PMID 27173435]; GAB2 (IntAct/BioGRID) [PMID 27173435]; GIGYF1 (IntAct/BioGRID) [PMID 27173435]; HDAC4 (IntAct/BioGRID) [PMID 27173435]; HSF2BP (IntAct/BioGRID) [PMID 32296183]; KCTD3 (IntAct/BioGRID) [PMID 27173435]; KIF13B (IntAct/BioGRID) [PMID 27173435].
FAM110B interacts with KIF1C (IntAct/BioGRID) [PMID 27173435]; KSR1 (IntAct/BioGRID) [PMID 27173435]; LIMA1 (IntAct/BioGRID) [PMID 27173435]; LRFN1 (IntAct/BioGRID) [PMID 27173435]; MAGI1 (IntAct/BioGRID) [PMID 27173435]; MAP3K21 (IntAct/BioGRID) [PMID 27173435]; MAPKAP1 (IntAct/BioGRID) [PMID 27173435]; MAST3 (IntAct/BioGRID) [PMID 27173435]; MEIS3 (IntAct/BioGRID) [PMID 32296183]; MELK (IntAct/BioGRID) [PMID 27173435]; NADK (IntAct/BioGRID) [PMID 27173435]; NF1 (IntAct/BioGRID) [PMID 27173435]; PHLDB2 (IntAct/BioGRID) [PMID 27173435]; PKNOX1 (IntAct/BioGRID) [PMID 32296183]; PKNOX2 (IntAct/BioGRID) [PMID 32296183]; PLEKHA7 (IntAct/BioGRID) [PMID 27173435]; PPM1H (IntAct/BioGRID) [PMID 27173435]; PTBP3 (IntAct) [PMID 22575643]; RAB3IP (IntAct/BioGRID) [PMID 27173435]; RASAL2 (IntAct/BioGRID) [PMID 27173435]; RHOU (BioGRID) [PMID 26598620]; RTKN (IntAct/BioGRID) [PMID 27173435]; SFN (IntAct) [PMID 36931259]; SH3BP4 (IntAct/BioGRID) [PMID 27173435]; SH3PXD2A (IntAct/BioGRID) [PMID 27173435].
FAM110B interacts with SIPA1L1 (IntAct/BioGRID) [PMID 27173435]; SRGAP2 (IntAct/BioGRID) [PMID 27173435]; SRSF12 (IntAct/BioGRID) [PMID 27173435]; SYDE1 (IntAct/BioGRID) [PMID 27173435]; TBC1D25 (IntAct/BioGRID) [PMID 27173435]; TESK2 (IntAct/BioGRID) [PMID 27173435]; TIAM1 (IntAct/BioGRID) [PMID 27173435]; USP21 (IntAct/BioGRID) [PMID 27173435]; VIRMA (BioGRID) [PMID 29507755]; YWHAE (IntAct/BioGRID) [PMID 35271311, 36931259]; YWHAG (IntAct/BioGRID) [PMID 36931259]; YWHAH (IntAct/BioGRID) [PMID 28514442, 33961781, 36931259]; ZBTB21 (IntAct/BioGRID) [PMID 27173435]; ZNF638 (IntAct/BioGRID) [PMID 27173435].